Organism: Escherichia coli K-12
Source: Gene Ontology annotations
Aspect: molecular function
Evidence codes: IDA direct assay; IEA electronic annotation; ISS sequence or structural similarity

Genes annotated directly (1):
- lsrK: enables, IDA PMID:20025244; IEA; ISS PMID:15601708

GO term: autoinducer-2 kinase activity
Catalysis of the reaction: (S)-4,5-dihydroxypentane-2,3-dione + ATP = (2S)-2-hydroxy-3,4-dioxopentyl phosphate + ADP + H+.
Identifier: GO:0071518
Synonyms: 4,5-dihydroxy-pentane-2,3-dione kinase activity
Parent terms: is a kinase activity; is a phosphotransferase activity, alcohol group as acceptor
